Compounds and their targets, Probes & Drugs
Organism: Homo sapiens

(S)-(+)-Carvone: KMT2A (biochemical pActivity 4.4); MEN1 (biochemical pActivity 4.4); ALDH1A1 (biochemical pActivity 4.55)
WAY-300362: KMT2A (biochemical pActivity 4.4); MEN1 (biochemical pActivity 4.4); AMPC (biochemical pActivity 5.05)
CLOSIRAMINE: KMT2A (biochemical pActivity 4.4); MEN1 (biochemical pActivity 4.4); ATM (biochemical pActivity 5.1)
LACTULOSE: KMT2A (biochemical pActivity 4.4); MEN1 (biochemical pActivity 4.4); EBGA (other)
Sulfametopyrazine: KMT2A (biochemical pActivity 4.4); MEN1 (biochemical pActivity 4.4); FOLP (inhibitor; drug target)
WAY-641698: KMT2A (biochemical pActivity 4.4); MEN1 (biochemical pActivity 4.4); FTL (biochemical pActivity 4.85)
PD231242: KMT2A (biochemical pActivity 4.4); MEN1 (biochemical pActivity 4.4); HCRTR1 (cellular pActivity 5.54)
PD226354: KMT2A (biochemical pActivity 4.4); MEN1 (biochemical pActivity 4.4); IMPA1 (biochemical pActivity 5.3)
LY 235959: KMT2A (biochemical pActivity 4.4); MEN1 (biochemical pActivity 4.4); KDM4E (biochemical pActivity 4.4)
WAY-329447: KMT2A (biochemical pActivity 4.4); MEN1 (biochemical pActivity 4.4); LMNA (biochemical pActivity 5.35)
PD011369: KMT2A (biochemical pActivity 4.4); MEN1 (biochemical pActivity 4.4); MAPT (biochemical pActivity 6.3)
PD229144: KMT2A (biochemical pActivity 4.4); MEN1 (biochemical pActivity 4.4); NPC1 (biochemical pActivity 5.9)
PD230920: KMT2A (biochemical pActivity 4.4); MEN1 (biochemical pActivity 4.4); POLB (biochemical pActivity 4.55)
WAY-324498: KMT2A (biochemical pActivity 4.4); MEN1 (biochemical pActivity 4.4); RORC (biochemical pActivity 4.9)
PD218722: KMT2A (biochemical pActivity 4.4); MEN1 (biochemical pActivity 4.4); RORC (biochemical pActivity 5.25)
ETOPOSIDE: KMT2A (biochemical pActivity 4.4); MEN1 (biochemical pActivity 4.4); RORC (biochemical pActivity 6.1)
WAY-633599: KMT2A (biochemical pActivity 4.4); MEN1 (biochemical pActivity 4.4); SKA (biochemical pActivity 4.84)
β-Gentiobiose: KMT2A (biochemical pActivity 4.4); MEN1 (biochemical pActivity 4.4); TAS2R16 (agonist)
CREATININE: KMT2A (biochemical pActivity 4.45)
SULFABENZ: KMT2A (biochemical pActivity 4.45)
Ethyl nitrite: KMT2A (biochemical pActivity 4.45)
WAY-278598: KMT2A (biochemical pActivity 4.45)
PD228676: KMT2A (biochemical pActivity 4.45)
PD228363: KMT2A (biochemical pActivity 4.45); AMPC (biochemical pActivity 4.45)
PD021262: KMT2A (biochemical pActivity 4.45); KDM4E (biochemical pActivity 4.65); IMPA1 (biochemical pActivity 4.85)
PD120653: KMT2A (biochemical pActivity 4.45); LMNA (biochemical pActivity 4.65); RORC (biochemical pActivity 4.95)
(+)-3,4-Didehydrocoronaridine: KMT2A (biochemical pActivity 4.45); MEN1 (biochemical pActivity 4.45)
PD014061: KMT2A (biochemical pActivity 4.45); MEN1 (biochemical pActivity 4.45)
SUPLATAST: KMT2A (biochemical pActivity 4.45); MEN1 (biochemical pActivity 4.45)
C8 dihydro Ceramide (d18:0/8:0): KMT2A (biochemical pActivity 4.45); MEN1 (biochemical pActivity 4.45)
WAY-278456: KMT2A (biochemical pActivity 4.45); MEN1 (biochemical pActivity 4.45)
WAY-331610: KMT2A (biochemical pActivity 4.45); MEN1 (biochemical pActivity 4.45)
WAY-302968: KMT2A (biochemical pActivity 4.45); MEN1 (biochemical pActivity 4.45)
PD227641: KMT2A (biochemical pActivity 4.45); MEN1 (biochemical pActivity 4.45)
PD230894: KMT2A (biochemical pActivity 4.45); MEN1 (biochemical pActivity 4.45)
PD231817: KMT2A (biochemical pActivity 4.45); MEN1 (biochemical pActivity 4.45)
PD231470: KMT2A (biochemical pActivity 4.45); MEN1 (biochemical pActivity 4.45); AHR (cellular pActivity 6.0)
Palmitoylisopropylamide: KMT2A (biochemical pActivity 4.45); MEN1 (biochemical pActivity 4.45); FAAH (biochemical pActivity 7.89)
PD217614: KMT2A (biochemical pActivity 4.45); MEN1 (biochemical pActivity 4.45); KMO (biochemical pActivity 6.33)
WAY-351539: KMT2A (biochemical pActivity 4.45); MEN1 (biochemical pActivity 4.45); LMNA (biochemical pActivity 4.9)
